Gene list: glycolipid binding
Species: Homo sapiens
Database: Harmonizome dataset GO Molecular Function Annotations 2015
Description: Interacting selectively and non-covalently with a glycolipid, any compound containing one or more monosaccharide residues bound by a glycosidic linkage to a hydrophobic group such as an acylglycerol, a sphingoid, a ceramide (N-acylsphingoid) or a prenyl phosphate. (Gene Ontology, GO_0051861)
Link: http://amigo.geneontology.org/amigo/term/GO:0051861
Set type: molecular function

Genes (22):
- CD1C (CD1c molecule)
- CEACAM5 (CEA cell adhesion molecule 5)
- CLEC4F (C-type lectin domain family 4 member F)
- CLIP3 (CAP-Gly domain containing linker protein 3)
- CPTP (ceramide-1-phosphate transfer protein)
- DPEP1 (dipeptidase 1)
- GLTP (glycolipid transfer protein)
- GPAA1 (glycosylphosphatidylinositol anchor attachment 1)
- HSPA2 (heat shock protein family A (Hsp70) member 2)
- IL2 (interleukin 2)
- LAMA1 (laminin subunit alpha 1)
- LAMB1 (laminin subunit beta 1)
- LAMC1 (laminin subunit gamma 1)
- LYN (LYN proto-oncogene, Src family tyrosine kinase)
- MPPE1 (metallophosphoesterase 1)
- PIGK (phosphatidylinositol glycan anchor biosynthesis class K)
- PIGU (phosphatidylinositol glycan anchor biosynthesis class U)
- PLEKHA8 (pleckstrin homology domain containing A8)
- SELL (selectin L)
- SELP (selectin P)
- THY1 (Thy-1 cell surface antigen)
- VNN1 (vanin 1)
